# Reactive arthritis

Organism: Homo sapiens
Source: Orphanet rare diseases and associated genes

A rare spondyloarthritis characterized by acute or chronic sterile synovitis with or without extra-articular manifestations, becoming manifest after an infection.

Associated genes (1):
- HLA-B (major histocompatibility complex, class I, B): major susceptibility factor, PMID:33014690 | biomarker tested, (not yet assessed)

Identifier: ORPHA:29207
Parent terms: is a Rare rheumatologic disease; is a Rare pediatric rheumatologic disease
